Set: Urogenital Abnormalities (part 1 of 2)
Species: Homo sapiens
Database: Harmonizome dataset CTD Gene-Disease Associations
Description: The presence of any abnormality of the genitourinary system. (Human Phenotype Ontology, HP_0000119)
Link: http://ctdbase.org/detail.go?type=disease&acc=MESH:D014564
Set type: disease
Association: gene-disease associations by manual literature curation
Measurement: association by literature curation

Genes (4457):
TGFB2, FGD1, CHRNA3, PPP2R2B, SOCS2, SPON1, ENC1, HMGB2, SOSTDC1, PTPRS, SEMA6A, KCNMA1, ME3, LEF1, ALCAM, TPM3, DNMT3B, MFAP4, ADAT2, GSTT2, NR1I3, CCND2, CBX2, FOXL2, SLC7A5,
WFDC2, LIN7B, LARP7, NEFH, ENPP2, BTG1, BHLHE40, LYPD1, YWHAB, OLFML3, ITPR1, CYP1B1, GAD2, FOXP1, SPINT1, UIMC1, INHBA, GABRP, HNF1A, FSHB, CAMK2B, TPM1, CSNK2A1, NR3C1, NEDD4L,
ABCC3, THY1, TOX3, ACACB, PARVA, SPC25, PRKCE, RGS9, WNT5A, CDC20, AMH, TUBA8, FXYD1, RORA, FGD4, MGST3, E2F8, LPL, DACT2, VTCN1, ACRBP, KISS1, CTNND1, LHB, PSD3,
CST3, RUNX1T1, DDR2, NEXN, CYP17A1, AR, HS3ST2, UGCG, KIF2C, IGF1, FOXP2, LMNB1, TIPARP, CCNA2, HSP90B1, MAP3K1, NUPR1, CRYAB, CDK2, NFYB, AHR, ATF3, ATP5F1E, HMGCS1, ATF4,
INHBE, UBE2L6, TACSTD2, UGT1A1, BAX, HDHD2, SCNN1A, IGF1R, RASGRP1, ENO2, HSD17B1, PGR, CAMK2N1, CYP1A1, PBX1, NAB2, RGS13, ADAM22, IGFBP2, CTNNB1, ATP5MC1, HNF4A, CKB, DOCK7, FGF3,
SPOCK3, KDR, PDGFRA, LSS, GAS1, LGALS1, UBE2C, MSMO1, UGT2B17, CYP1A2, CAMK4, GPR88, GATAD1, GNB4, PRKCA, BCL2, NOTCH1, HSP90AB1, DYNLL1, ASPH, GREB1, TIA1, NR1I2, AURKB, TSC22D1,
SPATA13, GNG8, WDR72, HOXB6, FOS, F2R, MAP1B, LGALS3BP, TK1, SFRP1, PRSS8, CCNB1, CCL2, GRM3, MFAP3L, ATE1, PTPRU, TSPAN2, CD36, ST6GAL1, BARD1, TFF3, ABCC2, CYP11A1, CDON,
CD320, RPS6KA3, PLAGL1, SERPING1, GADD45G, GJA1, PSMB9, IL4R, EPHA7, C1QTNF4, CDH18, SLC6A6, NFIA, NFIX, SREBF1, PCDH9, CRLF1, TACC3, MAPK3, COL11A1, RFC3, SERPINA7, PLPBP, NECTIN1, MAP6,
GLUL, MYBL2, STAR, DUSP1, PENK, RAD51, CDCA8, COL6A3, MAPK1, HSD11B2, KCND3, PFDN5, NFIB, RGS8, SLC32A1, GPRC5C, NELL2, SATB2, TGFA, PPP1R3C, ATP2B1, EZH2, RPS16, BCL2L11, TENM3,
GH1, YWHAZ, SLC1A5, CCNE1, ZEB1, AKAP12, CHST15, INPP5A, NPTX1, BNIP2, CLDN4, EGF, SLC29A1, FOLR1, LHCGR, TMED9, TLN2, RPL41, MAD2L1, OMG, MYCN, CD96, FKBP4, BRCA1, CDCA7L,
CDV3, SST, EPHX1, ALPL, RRM1, SLC1A3, PARP14, MAL2, ANK1, KDM5B, MATR3, CCND1, EPCAM, FN1, PDIA4, MAP7, CAP2, SNRK, TTR, CFB, ACVR2B, MMP11, ASGR1, RPS15A, CD93,
KLF12, CDC42BPA, CTSB, GSTM3, HSD17B2, CKLF, AVPI1, KRT23, RAB4A, SLC18A2, ID2, GAS6, AP1S1, CAV1, S100A1, PDLIM2, MEX3B, PPP1R1B, PTK2B, ABLIM1, CKS2, ITSN1, GATA3, MAB21L1, ELMO3,
RGS7BP, CMPK2, TIMM10B, EEF1A1, NAV2, NRTN, NUSAP1, BUB1, CAMK2A, HTR2C, HSP90AA1, CYP19A1, DACT1, TSPAN8, CXCL12, JAK1, BRCA2, SIAH2, DPYSL3, GFRA2, ARHGEF7, RCAN2, ZBTB7B, MRAP2, DOK3,
ATP5F1B, RET, TP53, PIM1, SCPEP1, OLFM1, MEOX2, IL17RB, SOD1, SKAP2, ANXA3, PLK1, PRM1, CALY, PTGR3, CEBPA, GHR, CDC25B, HNRNPU, IFIH1, HNRNPDL, BAZ1A, GADD45A, SOX11, ITPR3,
TSHB, PDE4B, MAB21L2, MYOZ2, ANKH, OSBPL5, CD6, CCR2, SLC1A2, ELOVL6, NAT8, YWHAH, CRIP2, NNT, SLCO4A1, ORM1, SELENOP, G0S2, APOA4, CDC6, ALDOA, RPGRIP1, XPO7, POLR1A, PPM1J,
CITED2, SLC39A10, TTC3, GINS1, MCM2, NAMPT, LYZL1, GRB14, KCNJ8, MCM6, MKI67, SLC40A1, COL12A1, CELF2, PLN, FNDC1, RUFY2, SYTL5, HSPE1, MARCHF5, IGFBPL1, HINT2, SIN3B, PPM1E, TEX2,
SORL1, PTN, MBP, GRIN2B, PTTG1, FMO1, PRLR, HSD3B1, TOP2A, CYCS, FLNA, HDAC2, BAD, ALAS1, SGSM3, PRPF31, CYP2C19, APOE, NR4A2, CDCA5, OXTR, SSTR2, CASP3, GABBR2, CSRP3,
AMBP, TUBB2B, CDH11, XDH, CSRP2, SMC2, FGF2, IGSF10, PDCD6, JPH3, HOXB9, FARSA, RPL22L1, TUBA3E, HCN3, CTSH, OGT, PDE4DIP, EGR1, NCAPH, NTRK1, PDGFA, SYT2, PGPEP1, PRUNE2,
UBL3, HUNK, TRAM2, TMEM38A, RBMS3, CASZ1, PSMA1, MYO1B, SHCBP1, ASF1B, EEF2K, ACSL5, JUND, ALDH1A1, ADIPOQ, PSMB3, FBLN1, LGALS3, CDK6, CRYBB2, MDM2, KCNQ5, HOXA10, PSMB8, CDH23,
ITGB5, CALB1, MGAT5, NUF2, ELK4, PPTC7, POLA1, NECAB1, AKAP9, SLC12A8, WARS1, ARG1, ATP2A2, HSPH1, GRIN1, LDHA, RUNX2, FASN, LPAR1, PVR, CIDEA, PRSS23, MOBP, GALNS, NAP1L5,
HIRIP3, SPOCK1, DNM1, CSN3, COMMD3, ANO3, HSPA1A, CHRNA4, PRKCB, HAS2, ADD3, TNFRSF11B, CXCL10, HSD17B7, MET, SLC8A1, XK, CELSR3, POPDC3, RRP1B, STRIP2, RCOR3, GPR37, NHERF1, ZFP36L1,
NOL3, TRIP13, JUN, DLGAP5, ACTC1, CLMP, SCX, RCOR2, JPH1, BABAM2, AKAP10, DUSP6, APOD, TNFRSF9, PSMB5, LYN, S100A11, BCAT1, LIFR, CYP2B6, PRL, ASXL3, EGFR, SLC6A3, HPRT1,
ID1, HMGB3, GSTA2, METRN, AKTIP, PADI2, CDCP1, DTNB, FNBP4, RERE, PFKP, PTGER3, MCM10, IRS1, IGF2, CCNB2, GDPD5, WNT2B, PADI4, NRXN3, EIF1AX, CLEC11A, PJA2, SRSF6, HDHD3,
FHL2, TRH, FGF21, AFP, CDO1, PDE5A, SDC2, ACTN2, ETV1, HPCAL4, MBNL3, PTPRA, AMPH, YPEL1, MFAP2, PEX2, NDRG2, URAD, CCDC8, ESR1, MAOA, MMAB, KIF4A, UQCR11, MYL7,
NOVA1, CA8, SLC1A6, CCNA1, SLC31A1, RACGAP1, IRF7, SOCS3, RPSA, RAD51AP1, SPTBN1, PER1, GLS, SNCA, DMD, DHRS3, IGFBP6, KIF23, MAF, SFPQ, GPRC5B, NKD1, BORA, PLEKHB1, LMO4,
CXCR4, COL18A1, SFN, EIF5, GPX1, ABCB1, PBK, PTPN1, FCGR2B, MSH6, EOMES, THNSL2, MXD3, TIMM8B, RNF43, SATB1, PHF20L1, CDK1, AKT1, WASF3, COL24A1, NEDD9, TCF4, TDRD6, HDC,
DRAXIN, LCN2, IGFBP1, SP1, DGAT2, TUBB3, SLC17A6, RBM24, UBTF, DAB1, CELSR2, DLG4, CCDC80, STK38, EHD4, CELF1, MBD2, CTSC, GAL, CPT1A, NUP155, ARHGAP26, FGF12, TIE1, PALS2,
EPS8L2, CLOCK, HAT1, EMP1, UHRF1, KLF5, MMP7, SELENBP1, STC2, FABP4, CBX7, MRPS18B, ATP5MF, FNBP1L, SCG5, ENAH, PTPRJ, CYP3A4, ASIC2, CD70, SH3BP5, EIF1B, TAT, C1S, AKT2,
SPP1, CD55, IGFBP4, ACAA2, TMPO, GJB2, HAL, ALDOC, BAIAP2L1, EBF1, CHN2, DDX6, LPP, G2E3, SFXN2, CARD10, GSTP1, CYP7A1, CDC25A, PLPP3, EZR, TGFBI, CLMN, SCN1A, HS3ST1,
CENPN, CENPM, RASSF4, LBR, CXXC5, KLF13, TOR3A, CP, PLEKHG6, ANKS1B, L1TD1, SPRR2D, SH2D2A, RPL37A, CRHR2, SERINC2, RGS10, KRT13, NOP58, FRMD4A, DAPK1, PKLR, GSTO1, FGFR3, KLF10,
DNMT3A, MARCKS, GNRH1, GSTA4, TACC1, GNL3, AACS, MBNL1, CLTB, COX7B, FRY, NPM1, LTF, DCN, SLC5A5, DNAJB4, NR3C2, HSPA4, CYP51A1, SHANK2, PFN1, FLOT1, MOGAT1, MAG, RBMS1,
HNRNPAB, FST, FABP3, SOX14, ADAM32, SPRR2F, LPAR2, SCYL1, USP44, IGFBP3, HSPD1, KRT19, BUB1B, ITGA1, NEIL3, SYNE2, PTPN3, PLXNA2, NDUFA7, ATXN3, MBD1, HJURP, PHIP, B4GALT1, RARRES2,
ARID5B, SRD5A1, FADD, KIF20A, FUBP1, PLA2G12A, ANTXR2, UBE2D2, TFDP2, SLC16A7, SON, TOPBP1, SPC24, KCND2, CYP26A1, VCAM1, KLF9, ACLY, TGFB3, GCK, HOXD8, NRK, SV2C, CD52, GAS7,
TFAP2C, GLB1, LIMA1, DDT, SYNJ2, NEFL, GSTA3, HACL1, GLS2, NID2, CST6, GRINA, CDH5, IRF6, EFNB1, SMAD2, CASP8, NTRK2, GSTM1, NCOA1, SLC2A1, ADCY7, ATP5PD, LRRFIP1, NABP1,
SET, NME4, HPCAL1, LTBP1, SPARCL1, EIF4B, EIF4EBP3, FITM1, PIP5K1C, HS6ST1, PHYHIP, FUT9, IL17D, HOXB7, SH3GL1, NQO1, ARK2C, CAMKK2, PCNA, PRIM2, EMP2, HSD17B11, MAPK11, SGO1, TNS3,
FNBP1, MGP, B2M, TGFB1, SERPINB9, SDS, FUT8, LGALS8, FIGNL1, ESRRG, POLA2, GDF10, CAPRIN1, GLI2, GLI1, HIVEP1, RPS3, NRP1, HIF1A, ESR2, GPC5, GARNL3, ESYT3, SLITRK4, DLG3,
CNTN2, TMEM229B, NASP, LRG1, ZEB2, DSP, GNA13, FADS3, STAT3, THRA, AURKA, CDH2, GPX4, CAT, CLU, VIM, PCSK6, SYNE1, CCN3, TSHR, SPSB1, VEGFD, ATP2B4, RHOB, ACSL6,
MMP14, NRG1, CHPT1, OXT, TIMELESS, ELAVL1, SLC2A3, ZFP42, TBC1D20, ATP5MK, PAPLN, FABP9, B3GAT2, SALL2, TMEM108, AJAP1, LRRC34, SHE, SMARCD1, HES3, BEND7, TAGLN, AQP1, FLT1, EDN1,
SGMS1, INHA, HIGD1A, CCT3, DAP, HMGCS2, GNAS, CTSL, DCK, MRAS, SLC13A3, CHAF1B, ANKRD12, PEPD, H19, PCDH7, BMP2, FOXO3, CHRNB2, CYP2C8, ODC1, AGAP2, CHURC1, RNF112, FAM53B,
NALCN, SCGB3A2, NECAB2, CRYBG3, PCDH8, ATAD2B, MPPED2, ZBTB22, ANAPC11, ASPA, ATP1B3, KPNB1, ILK, PALLD, STAT2, SLC2A2, SLC3A2, PDK4, VEGFA, ANP32A, CD8A, CEP55, FANCD2, FOXQ1, ZBTB20,
ISYNA1, TES, PAK1, IGFBP5, CCL7, LOX, CDK4, NCAPG2, PVALB, DST, NOCT, ATP6V1A, IRF9, TH, TAMALIN, TOMM7, DNAH8, SPIN1, ARVCF, EPB41L1, RASA4, RIMS1, KCNJ13, KCNK12, TUBG2,
KCNIP4, SH3RF3, GPR137C, G3BP2, MLXIP, CDH1, SELP, HSPB1, MX2, PNRC1, PSMB2, IVNS1ABP, CYP2S1, RAB31, HBEGF, CHKA, AK1, JUP, KIF15, PSMC2, PRMT1, NSDHL, CALR, TGFBR2, GPC2,
TLL1, PAFAH1B2, ADM2, CYSTM1, TRDN, TUB, ARSJ, EP400, SIX5, S100PBP, SNX29, MYT1, SNAPIN, USP49, UNC50, POMGNT1, KIFC1, RPS19, RGS5, IGFBP7, PA2G4, MAFF, MMP2, CAPG, ELF3,
CDC25C, MAOB, PKM, S100A8, CA2, STMN1, SRD5A2, PDXK, RBBP4, TMPRSS2, LAMP2, EPB41L2, ARHGAP20, FUT7, CBFA2T3, CILP, CTSF, ITGB1, S100A16, OTX1, PRTG, POPDC1, GDF11, NTM, PCSK9,
NR5A1, SERPINA3, EEF1G, LMCD1, SLC16A3, SRM, CYBA, ARNT, ID3, MSR1, SFRP2, PRIM1, CLK1, FBXO5, ACTG2, WIPI1, TNFRSF19, MYH10, PGF, GSR, ADORA2B, CYBB, ACSS3, ENTPD4, DACH1,
ELF4, TFAP4, B4GALNT1, MAPK8, KIF21B, PRPF18, FGF6, EFS, SUSD4, QARS, CDH7, RAB43, STUB1, SMPD3, CRABP2, PSMA4, GRM5, PSRC1, UBE2I, MX1, NUCB2, ZNF773, TGM2, PLTP, CYP26B1,
CDT1, UBE2T, PPARGC1B, RUBCNL, CPE, IFNG, SLC7A11, GALR1, ACSL1, ATAD5, TMT1B, COX6B2, ADAM17, SLC7A1, IGSF8, RARS1, PSAP, TMSB10, ASAH1, SLC49A4, SMARCB1, LCK, ANKRD46, SLC39A8, NIBAN2,
SYBU, FASTKD2, PPP2R2C, DOK2, IER3, RRM2, DNMT1, CCN1, BMAL1, PAPSS2, SLC6A8, INHBB, CCND3, KRT17, TPX2, ACOX3, OPCML, PCSK1N, AVPR1B, CRIPTO, ERP27, QSER1, DKK2, LHX1, MPP1,
FAM110C, ANKRD22, ARHGEF1, ACOX1, MGST1, CASP9, NFKB1, HBP1, NCAM1, KIF1B, NR2F2, NUCLEOLIN, AHNAK, TFPI, CXCL14, RUNX1, SLC1A4, COL3A1, F2RL1, TPM4, MAPK10, INSIG1, MUC1, CYP2C9, MAGI2,
MARK1, CTSA, REC8, GTF2A1, PRCP, PXK, GMPPA, INTS7, RASSF3, PRX, INTU, UHMK1, SPSB2, ARFGAP1, ATP2B3, RAB3C, ECE2, MDN1, XRCC5, GPD2, FGF9, CENPE, GUCY1A1, RBL1, ME1,
HMGA1, ABAT, CSF1R, SC5D, POLE2, ATF5, COX4I1, NDRG1, GPR75, YWHAE, MAT2A, SLC7A6, EPHA3, CIB2, ANGPTL3, PBX3, RPL36, SLC16A11, ADAMTS7, TM6SF2, BBS2, SPAG4, SCN4B, AIF1L, SH3BP2,
RSU1, CDCA3, IDH2, ECT2, HSPA4L, CISH, EGR3, EXO1, LPIN1, MYH6, HOXD1, STX1B, PTCH2, PLCD3, CLIC3, CHN1, NMNAT2, DMRT1, TRAK1, CNKSR3, NAE1, NAPA, SENP1, LYNX1, PHLDB3,
WNT4, FEN1, GSK3B, SLC6A2, TBX3, SLC2A5, MAPT, DCX, IGSF9, TRIM54, GAR1, OTUD7B, PLXNC1, SPTBN2, PURB, FAM110B, GNG12, TTLL7, GLCE, ROBO4, SOX5, TANC1, POLD2, HCFC1, GPX6,
RAG1, SIPA1L2, P2RX5, ITM2C, S100A14, SH3YL1, MEOX1, EFNB3, TAP1, ACTA1, NRIP1, STAT5A, NREP, ATM, C3, ITGA6, FOXM1, CPA2, KPNA2, ALDH6A1, PRC1, RBP4, KCNAB2, ART4, SBSPON,
RFFL, DCAF8, TFCP2L1, KISS1R, HJV, GYPC, SEMA3A, UXS1, SMPX, LDB3, MAP1A, MXRA8, OS9, RASSF5, SMIM20, ADAM20, NWD2, WNT8B, CD44, ICE2, ZSCAN30, BIRC5, HTR1B, FGF7, BMP7,
ACAT2, GATA4, RGS4, CCNF, CD74, GLTP, CDH8, KIF18B, RBP7, ASGR2, CCDC85B, ACIN1, PDE7B, PITPNM1, ELAVL2, IL6, BAZ2B, KIF5A, TMEM45B, APLP1, RDH10, BACE2, RALGPS2, OXR1, GOLM1,
TKT, NCOR1, IFIT1, ACTG1, MYB, FOSL1, SCD, EFNA1, PGC, ADAM12, TESC, EEIG1, DPH5, SMARCC1, LRRN3, WAS, CPAP, UBA7, MIDN, AFAP1, PHB2, EHD2, MAX, ANAPC5, H2AZ2,
HSPB3, PPFIBP2, FASTKD4, DEPTOR, DVL1, PPM1G, ANO1, ALDH2, S100A10, SMAD7, NME1, LYAR, RPL12, FAIM2, KCTD15, SULT1E1, CAPZA1, MCTP1, BNIP3L, SAR1A, SDC3, CENPH, CENPF, RBM33, GALR2,
TNFSF14, SEPTIN4, PLCB1, TRIOBP, IFT88, MUC4, HDLBP, IPO4, FADS1, LIMK2, NAA15, HOMER2, MLPH, PTP4A3, TSPAN5, ARC, GFAP, PIANP, SHISAL2B, PXYLP1, NTF3, MSH4, MMP9, HSPA5, UGDH,
MME, CD9, EIF4E, PTPRN2, SETBP1, PSMD14, PRTN3, GRIA4, TRIM59, RAI1, CLK4, RBX1, ST8SIA2, CNDP2, BMAL2, WSB2, ATP5MG, ING1, ACP1, RPL24, GIPC1, SNRPD1, SMOC1, TSPAN4, PLCG1,
COL1A1, ABL1, ABCG1, GPNMB, NR4A3, SLC20A1, TMEM163, FOXN3, TIAL1, CD24, YBX1, ITGB7, FAM20C, TROAP, BRD8, NDUFA13, RASGRF1, RPLP1, FOXA3, EHD3, CD200, PEMT, SNRPB, RPS14, BHMT,
TNF, IQGAP3, INSL3, NMI, SPRED1, SH3GLB1, SYNPO, ZFPM1, PCP4, KRT4, CYP46A1, GABPB1, CORO2A, RETREG1, KCNE2, ROBO2, PGAP2, MICAL2, SEC63, CALM1, SIGMAR1, ABCA1, BIRC3, SAT1, ZNF76,
NCOA2, PHGDH, GRN, ACTBL2, JAG1, ISM2, MCM3, HADH, RASGRP4, CNPY1, ARL16, PADI6, CCDC85C, RALYL, PRRG3, UNC80, DLEU7, SLURP1, MFAP3, TMED5, UAP1L1, TBC1D4, MACROD1, EPHA4, RAD54B,
PTPN21, SPRED2, KHK, CDC42, MEF2D, MCM4, GPATCH4, SRPRA, IRX3, GRB7, GSTM2, PSAT1, CD38, CX3CL1, CDKN2C, DPP4, VIPR1, CD276, PTER, WNT11, KIF5B, GLRX3, MATN2, EFEMP2, NDUFB2,
PDLIM3, GCLC, ATP1B1, MCM5, CXCL9, NGF, MAP2K1, FABP5, PAQR9, TNFRSF8, PIMREG, PKIB, ARPP19, RPA3, ITPKA, ZFAND5, AKT3, FUCA1, LRBA, PTPRN, PLEKHA6, PLPP2, IFRD2, NNAT, ADRA1B,
MGLL, TPI1, HSPA8, FAS, GALNTL6, SERPINB2, PHB1, ABCG5, FER1L4, BEND4, SPATA19, STXBP5L, TMEM132E, CCN2, CCDC148, MXRA5, CKAP4, TLL2, SLC25A33, DLX5, F11, IL13RA2, CDC14B, PPP1R2, DTNA,
TJP3, HEXA, CNTNAP2, ADAMTS9, NCALD, GAS2, TFF2, USP1, SELENOM, PRPS1, CXCL5, TNC, TSPO, JUNB, ATP1A1, NUCKS1, APOA1, DNAJB11, SULT1A1, KALRN, PTEN, RALGDS, ZBTB10, STXBP1, GDF15,
GMPS, ADCY6, CRABP1, DNAJC12, DEK, PLK2, SMPDL3A, FAM107A, EHHADH, FADS2, HDAC1, CD80, KIF18A, ZWILCH, GNAO1, TNFSF12, PASK, BBX, DAG1, BRIP1, EAF2, SLK, PDE7A, POLD4, POLE,
DDAH2, TRAF5, DYRK2, PLP1, TM4SF4, TARS1, PTPRE, BZW1, KLF4, CREM, GAD1, ZNF282, ATP6V1G3, NKAIN2, NLRP5, MMP27, GNG13, URB1, DNAJC27, NRG3, NALF2, L3MBTL4, GRAMD2A, SFR1, ZNF219,
TSC22D3, ARHGEF40, HPD, COCH, SPAG6, COX6C, CBX3, UBQLN1, GRK3, HHIP, NTSR1, PSMA7, TMEM158, CSTF3, ASCL1, FXYD3, MYL1, FNDC3B, NDRG4, ARF4, ARPC2, RAB30, TFRC, CALB2, SLC51B,
CHGA, CABLES1, ADHFE1, MAP1LC3A, SLC41A2, FKBP1B, STRA6, FZD5, UBE2H, CCT7, NUDT1, ARHGAP18, DLK1, CEBPB, NR1H3, DDIT3, DHCR7, SLC10A1, ADRA2C, KCNH2, MEST, DUSP14, GAA, AEN, RASL11B,
ACADSB, SLC7A8, RIGI, ACTR3, SLC15A2, P4HA2, SLC26A2, ALDH4A1, ATP6V1D, FAM107B, HPGD, ACADM, EIF2S1, GRIN2A, KRT85, PPP1R3A, RNF151, FHIP1A, PCDHB16, CIAO1, BAALC, EHMT2, KRT15, CLCA1, PFKFB1,
LTBR, CORO2B, PTPRG, SACS, SLC25A37, NCOA4, ETV4, GNG11, CSE1L, FGL1, ENPP3, SMARCA2, MSX2, PPM1B, GOT1, RRS1, ETFDH, PGK1, CYFIP2, IDI1, C8B, NOG, PDCD5, DNAJB1, ALS2,
AZGP1, SDCBP, RHOQ, PTPRO, BLNK, SLC16A1, INMT, PFN2, FANCA, ADAM8, HTR4, KNSTRN, NCAPD2, NSD2, ADAM9, GAB1, FRZB, ATP5IF1, ABHD2, MMD, TRPV6, PPP3R1, NFE2L1, SEMA3C, TAC1,
TNFSF10, PDIA3, PGD, FKBP5, COA5, ASB16, CBLN4, RBM26, CLRN3, CNTROB, MANBAL, PABPC1, CNTN4, TMPRSS13, GIMAP1, PROCA1, INO80D, ZIC4, NHLH2, MTHFR, LRRC27, EDC3, SDK1, CARTPT, PLCB4,
CDC34, LIN7A, CAVIN3, LAMP3, RARRES1, RPL31, CACYBP, FBLN2, CCPG1, CLDN2, ARF1, HSDL2, MYO5A, TRAF4, ABCB4, BMP4, POR, FDFT1, SULT2A1, SHBG, ATP2B2, SEC61A1, LGMN, HDAC5, ALDH18A1,
EIF3A, BMP1, SFXN1, NR0B1, IFI44, FSCN1, SQLE, IL1R1, DHFR, THRB, EGR2, ADORA1, PTGS2, RPS3A, SPRR1A, HSPB6, ACSS2, DSC2, ARPC1B, KDELR3, CLDN7, ST3GAL1, TNNC1, TJP1, NR0B2,
PEX5L, ZMYND15, INTS11, SCARF1, COPS9, AGBL2, CLHC1, LANCL3, PRDM13, ATOH1, ADAMTSL5, RBM41, NHLH1, MRPS24, ZNF618, RASL10B, SAMD5, OCIAD1, ZC3H14, ZIC5, GMIP, G6PD, COL26A1, NOTCH2, EIF3B,
TPP1, DBF4, TTPA, FBLN5, POU2F1, RPL23, NFIC, EDNRA, OGA, CMBL, PIK3R1, IRAK2, CRISPLD2, NPY1R, ANK3, PSMC3, LASP1, MBNL2, CASP2, CDKN1A, DMBT1, AGR2, CEBPD, DBN1, CCNL1,
PDHA1, FLNB, FBN2, ETV5, DLAT, HMGCR, HSD11B1, SYT10, TMEM255A, SLC35F3, DHX40, RPRD1B, KNDC1, NPTXR, WDR41, UQCR10, GALNT17, ARHGEF25, CELA1, MAP7D2, RIT2, IL1RAPL1, FAM217B, COPS8, CDC26,
SF3A3, MRPL37, CRISPLD1, PAMR1, WDR74, GALC, FGF1, BNIP3, COX5B, YWHAQ, PSMB10, CCT5, CCL1, NT5DC2, KRT7, FZD2, LSP1, RPS27L, SRGN, RGS2, GABRA1, BOK, PSMA5, MRC1, IL2RB,
BSG, SLC25A10, MTSS1, GPAT3, HNRNPH1, PDLIM1, TIMP3, ABCB11, COX5A, SLCO2A1, LOXL1, GNRHR, HPSE, PRKACB, WSB1, PTPRD, EBF3, PTPN4, RELL2, DCTN2, TTC36, AIPL1, STRA13, GMEB1, MEX3A,
TATDN1, ASIC4, PTDSS1, VSTM2L, TRANK1, ERI1, CPXM2, SPNS2, TMEM9, DESI1, GPS2, SRRT, POLL, BOLA1, PGBD5, VPS8, LIN37, RARA, ANXA2, RHOA, PTK2, BBC3, THBS1, SPDL1, PHYH,
MED1, GOT2, PDK2, NPC2, HOXA1, BAMBI, AXIN2, SPON2, CCT2, PIGA, C9, LY6E, APEX1, RAC1, SLC27A1, SLC4A4, SMC4, VCP, TPD52, MYC, BDNF, ITGB6, PPFIA3, CFI, H3-3B,
FUS, HSD17B10, SLC37A4, TNFAIP8, KIF20B, IER5, IFITM1, ESPL1, ZBTB16, ATP6AP1L, AGO4, BLTP3A, FABP1, CCNG1, LRRC26, MACROD2, FUOM, B4GALNT4, FOXP4, TMEM130, PTPN5, NEUROD4, ST8SIA5, DHX35, ANKRD40,
MMP28, GPRIN3, RALGAPA2, RAP2C, INSM2, ATG2B, PLCXD3, COG7, WNT7B, XAB2, AMZ2, LSAMP, SLC4A8, AARD, RNF126, RNF7, MED11, CD1D, POLR2J, RGMA, GALNT12, XPO6, ORC5, CREB1, PPL,
MELK, ATP1A2, TUBA4A, PLSCR1, EFEMP1, TNFAIP2, H1-0, POLD1, MDK, IL10, CFLAR, TNFRSF21, TST, CA3, BCLAF1, PLK4, TXNIP, KRT8, SHANK1, GTSE1, SOWAHA, PRDM8, SLC16A6, GGT6, TCERG1L,
CRTAM, CALCOCO1, GLT1D1, CUEDC1, HLA-DMA, ANXA1, NR2F1, RSPH1, TNS1, TGFBRAP1, DIRAS2, TOB1, SGSM2, COG5, MTMR14, SNRNP35, TPPP3, GLRX5, PHPT1, FGD5, CAPN9, ALPG, CUZD1, TMEM62, LRRFIP2,
PLA2G10, TMEM144, DPF3, RXYLT1, ARPC3, TAF10, TMPRSS4, MRPL11, SLIT1, HSD17B3, FAT1, GNB1, DEPP1, PDZK1, NINJ1, ISG20, TMEM97, CLDN3, GUCY1B1, LUM, CYP3A5, IGF2R, XPC, KYNU, GRIA2,
CSRP1, SLC2A4, ELOVL5, SMAD1, COL5A2, TFDP1, SRSF1, HSPA1B, RNF207, TUG1, ECEL1, PSD, FGF14, TUBA3C, DRD1, TBCK, DLG2, AP4E1, PITX3, NAGS, OLIG3, TESMIN, OGDHL, DNAJC6, VPS4A
